20-aldehyde-leukotriene B4 20-monooxygenase activity
Mus musculus, Gene Ontology annotations

Catalysis of the reaction: 20-oxo-leukotriene B4 + O2 + reduced [NADPH-hemoprotein reductase] = 20-carboxy-leukotriene B4 + 2 H+ + H2O + oxidized [NADPH-hemoprotein reductase].

Identifier: GO:0097259
Parent terms: is a monooxygenase activity
Aspect: molecular function
Evidence codes: ISO sequence orthology

Genes annotated directly (1):
- Cyp4f18 (cytochrome P450, family 4, subfamily f, polypeptide 18): enables, ISO
